microRNA set: epithelial cell morphogenesis (GO:0003382)
Species: Mus musculus
Database: miEAA, GO Annotations indirect mature

microRNAs (59):
- mmu-miR-466k
- mmu-miR-466i-5p
- mmu-miR-3064-5p
- mmu-miR-466d-5p
- mmu-miR-3102-3p
- mmu-miR-181a-5p
- mmu-miR-195a-5p
- mmu-miR-129-1-3p
- mmu-miR-1892
- mmu-miR-124-3p
- mmu-miR-129-5p
- mmu-miR-34b-3p
- mmu-miR-124-5p
- mmu-miR-15a-5p
- mmu-miR-223-3p
- mmu-miR-141-3p
- mmu-miR-3470a
- mmu-let-7b-5p
- mmu-miR-465c-5p
- mmu-miR-3085-3p
- mmu-miR-466b-3p
- mmu-miR-19b-3p
- mmu-miR-129-2-3p
- mmu-miR-24-3p
- mmu-miR-1907
- mmu-miR-9-5p
- mmu-miR-686
- mmu-miR-1955-3p
- mmu-miR-466p-3p
- mmu-miR-374b-5p
- mmu-miR-1896
- mmu-miR-21a-5p
- mmu-miR-497a-5p
- mmu-miR-16-5p
- mmu-miR-322-5p
- mmu-miR-466l-5p
- mmu-miR-3093-5p
- mmu-miR-376c-3p
- mmu-miR-30e-5p
- mmu-miR-194-5p
- mmu-miR-425-5p
- mmu-miR-340-5p
- mmu-miR-465a-5p
- mmu-miR-466c-3p
- mmu-miR-15b-5p
- mmu-miR-17-5p
- mmu-miR-3070-3p
- mmu-miR-466l-3p
- mmu-miR-465b-5p
- mmu-miR-741-3p
- mmu-miR-18a-5p
- mmu-miR-3070-2-3p
- mmu-miR-7b-5p
- mmu-miR-590-5p
- mmu-miR-18b-5p
- mmu-miR-1b-3p
- mmu-miR-503-5p
- mmu-miR-200a-3p
- mmu-miR-758-3p
